PMC9794594-DataSheet 1.xlsx-ST12-Unnamed 6 KLF6
Homo sapiens, Enrichr library Rummagene transcription factors

Study: PMC9794594
Set type: gene sets mined from supplementary tables of open-access papers
Resource: https://rummagene.com/

Genes (1266):
AOC3, SLC8A2, ABCA6, PHKB, AKR1C1, CYP2A6, PTGDS, HSD3B2, KIT, CYP2C9, CYP3A5, PFKFB1, METTL2A, NAT2, HHEX, PPP3CA, TYRP1, SHMT2, ACSS1, GPD2, PI4KA, CPT1C, ENPP2, CDS2, PDGFRA,
ITPKA, SH3GL2, CYP4A22, PRKACA, IKBKG, PLCG2, CHMP1B, GRB2, PTAFR, INPP4B, DHRS4L1, VTA1, ALDH3A2, COMT, GRIN2C, PLPP3, CDS1, GRHPR, PPARGC1A, ABCB1, DAB2, HIBCH, GRK1, LTC4S, CACNA1F,
ALDH3A1, ANGPTL4, SMURF1, MAPK1, SEPHS1, CKM, CPT1B, CGB8, SRD5A2, GGTLC3, SDHB, INPP5B, INS, MGST3, PIK3R5, GPX3, USP8, UGT1A9, RAB5C, GSTO2, ABCC12, MBOAT2, NOS3, RDH12, SLC8A3,
PGAM1, AGRP, HBEGF, PHOSPHO1, ACAD8, PTGIS, PEX1, IVD, GPX6, CHRM2, PRKCD, PCYT2, ALDOA, JAK2, HK2, MYLK2, RET, TRMT11, HTR6, MVK, ADRB1, CDO1, CYP2C18, CRLS1, ACOX1,
PLPP1, AKR1B10, PTGS1, MAP2K4, EEA1, NIT2, PIK3C2B, SLC4A4, CACNA1C, RRM2B, FABP4, GPT2, PDE1C, CTH, STAM2, GPAT2, ASL, FABP6, PAFAH1B3, SPHK2, WWP1, VPS37D, SLC25A4, GLUD2, ACSM2B,
RAB11FIP5, PRODH, MVB12A, TNFRSF1B, MYLK3, CPT1A, PRKAG2, CHMP2B, CBL, PIK3C2G, LCMT1, LPCAT2, ALDH5A1, MAPK7, AOC1, ABCD4, GSTA1, IDH2, MMP1, PPARG, HTR2C, MAPK13, CAT, PEX11B, SRD5A3,
GFPT2, DGKD, RAB5A, P2RX6, PRKX, DHRS4, CSAD, FAR1, ACSS3, CYP26C1, EHD1, ACSL5, IL2RA, FGFR4, APOC3, PLA2G2D, HSD17B7, PLCZ1, GGT5, PTPN11, LDHC, GMPS, CAMK2G, HNF1B, PLA2G5,
MAPK3, SLC27A2, PLD2, ME2, RAB11B, AGXT, CKMT2, MAPK8, STK11, DBH, GLO1, MDM2, ODC1, GPX1, PLCD3, ADCY8, LDLR, AGXT2, LPCAT1, MINPP1, GPX7, ABCA5, BCKDHA, GNAS, ENPP6,
ABCB10, EPN2, OGDHL, ACACA, PRKAA2, HEMK1, GLDC, TAT, STAT3, SCLY, GPI, ATP1A3, ATF4, ATP2A3, PGM1, PLIN1, MAP3K2, CPT2, GGTLC2, PLA2G10, PIK3CA, SLC38A3, PIP5K1A, CKMT1A, VPS45,
PEX11A, RAB11FIP3, MIOX, CHKB, CHP2, GGT1, TDO2, INPP5J, SLC2A4, TBXAS1, ME1, LRAT, DBI, GK2, MGST1, FLT1, ATP2B2, GPAT3, NFKBIB, STAM, ECH1, PIK3CD, CACNA1E, ATP2A2, BCAT1,
GRK6, CDIPT, ACAA1, CYSLTR2, SRR, FSHB, MAPK9, ACOT8, GSTT2B, PAPSS2, INPP5A, AKT1, GOT2, CYP2U1, ATP2B3, EHD4, HSD17B8, TACR2, CHAT, CACNA1B, ERBB2, PC, CHRM1, ADORA2B, TK2,
PNMT, CCKBR, AGPAT4, IMPDH2, CHMP5, ADSS2, GPX2, EPS15, CACNA1H, AP2A2, ARF6, PLA2G15, GRM1, GGT3P, MYLK, FADS2, PFKL, CHRFAM7A, ITCH, GRIN1, INPPL1, HAGHL, ATP1A4, GAD2, CKB,
CES2, POMC, CYP19A1, PPARA, PDGFRB, TRADD, SLC9A3, ASAP2, PMM1, HAL, NOS2, IQSEC2, ADH7, AHCYL1, CCR5, ADO, MBOAT1, SOD1, KMO, CXCR1, ARG2, ONECUT1, FTCD, CAMK2D, PIPOX,
GSR, AGAP1, ADCY3, PTGES, PEX7, TAP1, HSD11B1, AKR1B15, PGK2, JMJD7-PLA2G4B, MAPK11, ALDH18A1, ADH1B, DRD1, SOD2, CNDP1, SDHD, UGP2, ITPR1, MARS1, CGB3, PAOX, ETNK2, CYP11A1, HNF4A,
HPGDS, ADRA1A, PYCR2, GSTT1, PEX14, PIK3R1, PGM2, PTGER1, HSPA2, RABEP1, PHKG2, OLR1, RAB22A, OTC, PLCD1, ALOX12B, SMURF2, PEX26, ABCA9, CAMKK2, ENO2, ABCC2, GNMT, ADCY6, GNA14,
SUCLG2, DPYD, P2RX5, PCYT1B, CYSLTR1, RAF1, PRKAG3, PEX13, NKX6-1, AMACR, GMPPB, MMP14, G6PC1, CALM1, PLCB2, HNF1A, DNM1, IDO2, CYP27A1, SMS, PECR, MCCC1, TYMP, RAB31, DCT,
GRPR, ABCC10, UGT1A1, CYP2A7, PLA2G3, SDHA, ABCC9, GGCT, PIK3CG, PFKFB4, GRK5, MPV17, CHMP4BP1, TK1, GLYCTK, PRKAB2, TPH1, GCLM, INPP4A, ARRB1, CXCR4, GGT6, HSPA1B, FMO5, PSD2,
ABCA1, RYR1, MLYCD, PHYH, GGTLC1, AACS, ADORA2A, GAD1, PEX16, GPT, ALDH1B1, GFPT1, UPP2, UGT2B10, ECI1, MET, PIP4K2B, IMPA2, PGS1, ACSL3, CHKA, RNF103-CHMP3, MIF, VPS37B, NEDD4L,
UGT2B15, PDHB, IMPDH1, GRIN2D, SMAP2, FBP1, LPCAT3, LHCGR, ABCC8, CAMK4, PYCR1, ITPK1, HTR2A, BPGM, PARD6B, ACADVL, ATP1B3, VDAC3, BUD23, PLCB4, RAB4A, UPP1, P4HA3, DGKA, CYP11B1,
DLAT, PMVK, ARRB2, AQP1, EPN3, DDC, PEX5, ACADS, LCMT2, PPAT, PLA2G2A, LTA4H, CYP2S1, L2HGDH, AKR1B1, GNAL, GRK4, PPP3CC, SNF8, OCRL, CACNA1D, PDHA2, G6PC2, EGF, PKLR,
LDHAL6B, GNA15, ELK1, ABCC6, ABCA4, FABP5P3, UGT1A8, DGAT2, SOS1, HRAS, FOXA2, UCKL1, ILK, AANAT, ADH1A, ADSL, PISD, RXRA, MTMR7, KDR, GPD1L, DGAT1, MAP2K3, VPS4B, PFKM,
HMGCS2, RRM2, GNAQ, LEP, OXCT1, SLC27A5, PLCG1, ACSS2, CROT, GIT2, HSD17B12, MGST2, RYR2, PSD, HSD17B4, HRH2, P2RX1, ARAP3, PARD6G, AQP7B, ACSM3, UMPS, ACOX3, ME3, HK3,
CYP2C19, ADH5, ACSM1, ABCD1, ARFGAP3, SULT1E1, GATM, FGFR3, PRDX1, PAFAH2, ISYNA1, ACYP1, GFUS, ECHS1, UGT2B7, PKM, VPS37C, GSTA2, IGF1R, NEUROD1, TH, HTR7, PLA2G2E, ASAP1, ATP2A1,
PTGES2, SLC25A5, AWAT2, CA4, EDNRA, NTSR1, CHMP4C, ALOX15, DGKG, FBP2, UGT2A1, AKR1A1, SLC25A31, CD36, HPRT1, ATP1B2, RAB5B, ADCY5, AGPAT2, CBR3, G6PD, GPX5, IAPP, SLC25A17, CES1,
VPS4A, PDCD6IP, PLD1, CACNA1S, NTRK1, VDAC2, ABCC3, CCKAR, ACADSB, SLC27A1, PCK1, PEX6, FABP3, MAT2A, GSTA5, MPI, PIK3C3, CYP1B1, CACNA1A, PEX12, AKR1C3, AGMAT, HAO1, AMT, ALDH3B2,
CYP7A1, GCK, EGFR, GRK3, CYP2E1, IDH1, PARD3, MCEE, RDH8, ACAP3, P4HA1, PPP3CB, ALDH3B1, SLC8A1, PXMP2, CBR1, TAP2, PDPK2P, CLTA, VDAC1, CYP21A1P, CBS, ACADL, NFKB1, AP2S1,
AKR1C4, ALOX5, ABCA12, ASPA, TRAF2, UGT2B17, GLS2, FMO3, MAT1A, CYP2A13, TACR3, CLTB, ERBB3, AKR1C2, AOC2, PLA2G2F, GPD1, ACAP1, DRD5, LDHD, IDO1, P2RX3, GMPPA, FMO4, ALOX12,
DGKZ, METTL2B, ATP1A2, DECR2, PRKCB, ENO1, CRAT, GSTA3, MAP3K4, AQP7, OAT, TNNC1, UBC, AGAP2, UCP1, UGT2B4, AP2A1, NEUROG3, CGB1, CFTR, HRH1, ACAT1, GLS, SDS, SLC27A4,
CHRNA7, EPN1, CA2, ABCC1, PIK3CB, AADAT, ALDH9A1, SUCLG1, CYP8B1, AP2B1, INPP5D, UGT1A5, UPB1, PLA2G6, LPGAT1, ACADM, PGK1, ADCY9, AVPR1A, P2RX7, HGS, TACR1, ABCD3, HGD, UCK2,
APOA1, GCLC, ALDOC, MVB12B, PRODH2, HSD17B2, JUN, ACY1, DNM3, ALOX15B, SYNJ2, CYP26A1, ALDH6A1, ACLY, GMDS, ABCB9, VPS36, LEPR, RETSAT, CAD, CLTC, UGDH, INPP5K, MAOA, IDH3A,
ADIPOR1, PRKCQ, CYP4F3, PEX3, ADCY7, FABP1, ATP1B4, RPE, ACSL4, GSTP1, RDH5, PIK3R2, CYP2D6, PRKCI, ATP2B4, ADRA1B, CAMK2A, HSD17B1, DMGDH, EHD2, RAB11FIP4, ACAP2, CGB2, PIK3C2A, PRDX5,
PLCB1, AGPAT1, FMO2, ABAT, ABCA8, NR1H3, SORBS1, ASNS, CYP21A2, SH3GL3, GNPAT, GSTM3, ABCB11, GNA11, IL2RG, ATP1B1, SH3KBP1, CKMT1B, SARDH, GCDH, MAP2K1, GNRHR, PLA2G4B, AMD1, TPO,
ABCB6, UGT2B11, CHMP3, PLA2G1B, IPMK, AQP7P3, VPS37A, IRS4, FPGT, TFRC, GSTM1, SLC25A10, SRC, PHKA1, PLCD4, PCYT1A, LDHA, ITPA, SDHC, PPP3R2, DGKE, DNM1L, PEX11G, IDH3G, CALML3,
BCO1, PTDSS2, MBOAT7, HSD17B3, MMUT, RRM1, CHPT1, PIP4K2C, CYP17A1, IDH3B, AOX1, PPID, ALDH1A3, PEX10, CYP11B2, BCAT2, AFMID, BDKRB1, PAFAH1B1, ALAS2, SAT2, SCD, ACYP2, GLUD1, MAP2K6,
TPI1, PDHA1, HSD17B6, ABCG8, EPHX2, ARFGAP1, MAFA, DGKI, TRAF6, ADH4, PEX19, IPPK, CHMP6, SLC2A2, HSPA8, CHRM3, METTL6, IRS1, XYLB, DAO, GCAT, SH3GLB2, AUH, PEX2, PAFAH1B2,
DPYS, BDH1, PLA2G2C, MAPK14, NAGS, PI4KB, ABCB4, PRKCA, PEMT, TRPC1, NR5A2, OGDH, ABCD2, BST1, ADRB2, HADHA, LCAT, PTGER3, CACNA1G, ASS1, PRKAG1, CHUK, IKBKB, PTEN, IQSEC1,
ABCG2, MAP2K2, GGT2P, ACSM5, PHKA2, INMT, MAP3K3, ACY3, PARD6A, HMGCL, ALDH1A1, UGT1A7, VPS25, EDNRB, AMDHD1, ALDOB, GSTK1, RUFY1, PAX6, NFKBIE, CYP1A2, CYP3A43, CAMKK1, IRS2, OXTR,
ARAP2, CPS1, UGT1A10, PLA2G12B, PSAT1, LPCAT4, AVPR1B, ADRB3, ASMT, GOT1, NPY, AGTR1, CES5A, ADH1C, RAB11FIP1, HADH, CHP1, DHDH, TBXA2R, PTGS2, RDH10, GSTZ1, PLA2G12A, PFKP, CYP2B6,
FABP5, DNAJC6, DHRS3, NFKBIA, CDC42, NUDT12, ERBB4, SAT1, NOS1, GSTT2, ARG1, MTMR2, PRKAB1, PSD3, HSD17B10, CS, GALM, HTR5A, APOA2, VPS28, ABCA13, MDH2, PLTP, ACOT12, SH3GL1,
OXCT2, MAPK10, ACACB, CD38, ACAT2, HACL1, PCCB, AZIN2, RDH11, ADCY2, PDX1, CHRM5, SMAP1, GSTM4, FOXA3, ADIPOQ, GRIN2A, RPE65, AKT3, GNRH1, ITPR2, GIT1, ACSM4, GGT7, ACO2,
NUDT19, MARS2, NAT1, GPAM, HDC, SCP2, CYP2F2P, NEDD4, DLD, CHDH, NKX2-2, GRM5, ABCB7, LCLAT1, PIK3R3, CRYL1, CYP7B1, ABCA7, CHMP2A, PXMP4, GSTM5, AP2M1, SPHK1, ADSS1, XDH,
F2R, PIKFYVE, DNM2, AHCY, TNNC2, MAP2K7, UGT2A3, P2RX2, BDH2, UGT1A4, AKR1D1, DLST, CGB7, MCCC2, GSS, PRKY, ITPR3, KYNU, SUCLA2, FXYD2, FABP7, PFKFB2, PGAM2, PIP5K1C, GPX4,
TPMT, HMGCS1, CGA, PAPSS1, MTMR1, CAMK2B, PCCA, WARS1, TPH2, PIP4K2A, UGT1A3, HTR2B, YOD1, HAO2, INPP5E, PIP5K1B, HAGH, PLA2G4E, HIBADH, PLCE1, PHGDH, PCK2, INPP1, TRHR, CYP1A1,
MNX1, PHPT1, MPV17L, TXNDC12, ABCA2, ALDH4A1, CSF1R, PRKCZ, ABCB8, DGKB, RXRG, GLUL, AGPAT3, GAMT, RDH16, GRK2, PGD, HTR4, STAMBP, DHRS4L2, HNMT, ALDH2, CYP2J2, EPHX1, LYPLA1,
SOCS3, HES1, DDO, PRKACB, TYR, GAPDH, CACNA1I, SH3GLB1, UCK1, SHMT1, PPP3R1, ETNK1, ALAS1, EHD3, GUSB, CALM3, IMPA1, P2RX4, PTDSS1, KHK, PSPH, ACMSD, LHB, SLC2A1, ASAP3,
ADRA1D, TNFRSF1A, CGB5, TSG101, PLA2G7, RYR3, ACSL1, FCSK, WARS2, IL2RB, MMP2, HK1, ABCC4, ACSM2A, PRKCG, MDH1, SRD5A1, OPLAH, FH, UGT1A6, HSPA1A, ABCG5, CES1P1, IQSEC3, DGKH,
ALDH7A1, SULT2B1, PPARD, SRM, PAX4, NRAS, RAB11A, ADIPOR2, PTGFR, ENO3, HADHB, PLA2G4A, FGFR2, LPL, MAT2B, NAA80, ABCB5, PMM2, RAB11FIP2, PDPK1, LDHAL6A, LYPLA2, HPD, LDHB, MAP3K1,
GSTO1, PDE1B, ABCG1, LDLRAP1, RELA, ABCA3, ALDH1A2, HNF4G, RBSN, ACSL6, PDE1A, ADCY1, CYP2D7, FAH, ATP2B1, ACO1, GSTM2, ANPEP, UGT2B28, HSD3B1, SYNJ1, ADCY4, CDA, LAP3, SOS2,
ECI2, BDKRB2, HSD11B2, ABCC5, PFKFB3, MAOB, ATP1A1, FAR2, AHCYL2, ITPKB, ARAP1, PLCB3, MTMR6, ABCG4, RNF41, CHMP4B, BAAT, APOA5, CYP4A11, ACOX2, CBLB, TNF, BCKDHB, ARFGAP2, RXRB,
PSD4, PHKG1, PLPP2, ADPRM, HSPA1L, FMO1, ACHE, PLN, SLC27A6, CYP2F1, CALML5, DGKQ, LTB4R2, PYCR3, PRKAA1, GPAT4, DHRS9, SEPHS2, CBLC, UROC1, AKT2, AGPS, PTK2B, RPEL1, DBT,
KRAS, EHHADH, MTOR, DCXR, MAPK12, PGAM4, SORD, CXCR2, IL4I1, HAAO, CALM2, CYP26B1, FABP2, P4HA2, ACAA2, BHLHA15
